Organism: Sus scrofa
Source: Gene Ontology annotations
Aspect: molecular function
Evidence codes: IBA biological aspect of ancestor; IEA electronic annotation; ISS sequence or structural similarity

Genes annotated directly (4):
- SLC11A1 (solute carrier family 11 member 1): enables, IEA; ISS
- CNNM2 (cyclin and CBS domain divalent metal cation transport mediator 2): enables, IBA; IEA
- CNNM4 (cyclin and CBS domain divalent metal cation transport mediator 4): enables, IBA; IEA
- MRS2: enables, IBA; IEA

Genes annotated directly: enables, IEA (13):
MAGT1, MMGT1, NIPA1, NIPA2, NIPAL1, NIPAL2, NIPAL3, NIPAL4, SLC41A1, TRPM6, TRPM7, TUSC3, ZDHHC13

Further genes annotated to more specific terms (2):
SLC41A3 TMEM94

GO term: magnesium ion transmembrane transporter activity
Enables the transfer of magnesium (Mg) ions from one side of a membrane to the other.
Identifier: GO:0015095
Parent terms: is a metal ion transmembrane transporter activity
Child terms with annotated genes: P-type magnesium transporter activity (1); magnesium:sodium antiporter activity (2)
